# negative regulation of neuroinflammatory response

Organism: Homo sapiens
Source: Harmonizome dataset GO Biological Process Annotations 2023
Set type: biological process
Association: gene-biological process associations from curated gene annotations
Measurement: association by literature curation

Genes (14):
- CD200 (CD200 molecule)
- CD200R1 (CD200 receptor 1)
- CST7 (cystatin F)
- CX3CL1 (C-X3-C motif chemokine ligand 1)
- GRN (granulin precursor)
- IGF1 (insulin like growth factor 1)
- IL4 (interleukin 4)
- LDLR (low density lipoprotein receptor)
- NR1D1 (nuclear receptor subfamily 1 group D member 1)
- PTPRC (protein tyrosine phosphatase receptor type C)
- SYT11 (synaptotagmin 11)
- TAFA3 (TAFA chemokine like family member 3)
- TNFRSF1B (TNF receptor superfamily member 1B)
- TREM2 (triggering receptor expressed on myeloid cells 2)

Link: http://amigo.geneontology.org/amigo/term/GO_0150079
